# HOXB9 (homeobox B9)

Organism: Homo sapiens
Source: ChEA3 tissue library, breast
Content: genes co-expressed with the factor in samples of this tissue

Co-expressed genes (299):
IRS4, RP6-24A23.6, CRYGD, HOXB6, HOXD13, LINC02693, WARS1, LGALS4, TRIM31, BEND4, POU4F1, LIN28B, ITPKA, HOXB8, KRT20, HOXD11, CALCB, LONRF3, HOXB5, PSMC3IP, SFTA2, MYRF, NTSR1, ANXA10, ZCCHC12,
TM4SF4, CDC7, IRF1, IGF2BP1, RADX, RP11-703I16.2, CDC25A, CCDC181, NMUR2, HEY1, ACSL5, AC079781.5, BATF2, PMAIP1, SCML1, HMGA1, YARS1, CHAC1, SLIT2, DASS-161H22.6, ASNS, C6orf52, RNF138, PVR, ADAMTS1,
NFE2L3, LRCH2, LGALS17A, HAUS6, GPR50, TAF15, TAP2, CDCA7L, SRPK1, SERBP1, ZCCHC18, KLHL15, RPA2, GBP1, IFNA11P, AATF, ADAM11, FOXQ1, XXBAC-BPG170G13.31, HKDC1, E2F7, EN2, KLHL23, EFNA2, NUB1,
TOMM34, PAQR3, SASS6, NCAPG, KIF2C, PRPS1, KPNB1, HNF4G, CARS1, HOXD1, PCGF6, RPL7L1, AC009237.17, AC009238.7, AK2, MTCO1P55, BORA, BUB1, NAP1L1, CICP16, CTNNAL1, IGFBPL1, UTS2R, RP11-751K21.1, MPI,
ERCC6L, PRKAA2, LRRC20, GCNT3, DIS3, EPS8L3, GART, SSRP1, RP11-211N8.3, TRIM15, CALML4, CSPG5, GDF7, ZNF711, FOXG1, ITGB1BP2, FAM217A, STAMBPL1, SNRNP40, ANKRD1, DDAH1, YOD1, TARS1, HASPIN, DBF4B,
IL22RA1, TXLNA, CENPV, SLC10A5, SMC3, AURKB, AC243734.1, RP11-480G7.2, PABPC4L, GSTM3P1, RP11-434D2.9, LAP3, CCDC138, COL13A1, TOR4A, TAP1, BYSL, CLRN3, PRMT5, RP5-1065J22.4, PPP2R5D, IPO9, DEPDC1, PPIL1, ARMCX5,
OTUD3, CFAP276, AKR1B1P1, NOC3L, CDCA5, HMSD, NCAPD3, USP1, PSAT1, DONSON, ZNF79, USP28, CORO1C, USP39, TAF5, CFL2, GPR151, SMIM13, NCEH1, CENPO, LMNB2, ERRFI1, RAD51AP1, EXO1, RRM1,
ZNF697, RAD54L, SPANXB1, SNTB1, HSD17B11, RP1-186E20.1, AXL, GOLGA8H, NUCLEOLIN, SFTA3, CKB, CTC-281F24.5, CTB-180A7.8, KIF18B, NSD2, NOLC1, RP11-777B9.1, RP11-203L2.3, GARS1, RP11-616M22.9, RP11-396M11.1, DNAJC9, CDCA8, WDCP, UTP6,
MAPK14, PTCD3, PCNX4, IPO7, FUT4, SLC36A4, DTL, SMURF2, RNF8, PSMD2, ENTR1P1, ARHGAP42, RUMY2, CEP85, PHF6, HOXB4, FOXA2, LBR, DNMBP, LPIN2, ATP6V1G2-DDX39B, TPX2, DNAJC7, ETV7, CEP57,
ERFE, STIL, TMEFF1, CLIC1, IGLCOR22-1, CCDC17, OGFOD1P1, SH2B3, DFFA, PLK4, EYA4, FANCE, FLNC, PGBD1, CXCL11, MAP7D3, GAR1, NCAPH, MTCH1, RNF32, ATG4C, CTPS1, PPP5C, ZIC5, CSTF2,
KHSRP, WDR35, MSH4, CHEK1, SNAPC1, C9orf40, MAD2L1, ALG1L5P, ARHGEF18, RLIG1, AC009237.16, CDC45, AIRIM, AGTPBP1, CEBPG, NUP188, OBI1, B4GALT6, BUB3, FOSL1, SLC25A22, CCRL2, EPDR1, ADORA2B, KIFC1,
CHST10, IPO5, RP11-551L14.7, CENPU, MCMBP, CEP55, SLCO1B3, SUZ12, PAICS, MAPRE1, NUSAP1, MED17, HJURP, RFC4, ERCC2, GTPBP3, MRPS10, NASP, CCNA2, IMMT, NUP88, HMBS, AMOT, NUF2
